Organism: Caenorhabditis elegans
Source: WormBase anatomy annotations
Further genes annotated only to more specific terms: 4050

Genes expressed here (96):
- htrl-1 (HtrL domain containing): WBPaper00062670
- btbd-10 (BTB domain-containing protein): partial, WBPaper00005281
- nhr-62 (NR LBD domain-containing protein;Nuclear hormone receptor family member nhr-62): WBPaper00044037
- lnp-1 (Endoplasmic reticulum junction formation protein lunapark;Endoplasmic reticulum junction formation protein lunapark-1): enriched, WBPaper00061340 | uncertain, WBPaper00031526
- aakg-4 (CBS domain-containing protein): WBPaper00044832 | partial, WBPaper00044832
- mps-3 (MiRP K channel accessory Subunit): WBPaper00025063
- str-123 (Serpentine receptor class r-10): partial, WBPaper00053510
- nlp-15 (Neuropeptide-Like Protein): WBPaper00003915
- ttx-3 (LIM/homeobox protein ttx-3): partial, WBPaper00004727
- unc-77 (Sodium leak channel NALCN): WBPaper00030757
- sra-11 (Serpentine receptor class alpha-11): partial, WBPaper00002314; WBPaper00053510
- unc-17 (Vesicular acetylcholine transporter unc-17): WBPaper00001770
- ceh-22 (Homeobox domain-containing protein;Homeobox protein ceh-22): WBPaper00005167
- gly-2 (Alpha-1,6-mannosylglycoprotein 6-beta-N-acetylglucosaminyltransferase): partial, WBPaper00005377
- gly-1 (Core-2/I-Branching enzyme): partial, WBPaper00005030 | uncertain, WBPaper00005030
- akt-2 (Serine/threonine-protein kinase akt-2): WBPaper00003173
- ceh-34 (Homeobox protein ceh-34): WBPaper00062670 | enriched, WBPaper00061340
- mpz-1 (PDZ domain-containing protein): WBPaper00055646
- aakb-1 (5'-AMP-activated protein kinase subunit beta-1): WBPaper00044832
- olrn-1 (G_PROTEIN_RECEP_F1_2 domain-containing protein): partial, WBPaper00029060
- nca-2 (Ion transport domain-containing protein): WBPaper00030757
- rsbp-1 (Abi_C domain-containing protein): WBPaper00035489; WBPaper00038444
- sru-17 (Serpentine Receptor, class U): partial, WBPaper00053510
- mob-4 (MOB-like protein phocein): WBPaper00061830
- cam-1 (Tyrosine-protein kinase receptor cam-1): partial, WBPaper00003851
- nlp-13 (Neuropeptide-Like Protein): WBPaper00003915
- abf-2 (Antibacterial factor-related peptide 2): WBPaper00005130
- pnc-1 (nicotinamidase): WBPaper00035288
- pha-4: WBPaper00062670 | enriched, WBPaper00061340 | partial, WBPaper00003068
- grd-5 (Ground-like domain-containing protein): partial, WBPaper00028754
- inx-8 (Innexin-8): partial, WBPaper00045691
- faah-1 (Fatty acid amide hydrolase 1): partial, WBPaper00038417
- glb-6 (Globin-like protein 6): partial, WBPaper00005281
- ztf-1 (Heterogeneous nuclear ribonucleoprotein C homolog): WBPaper00027683
- vab-8 (Kinesin-like protein vab-8): partial, WBPaper00003058
- aak-2 (5'-AMP-activated protein kinase catalytic subunit alpha-2): WBPaper00044832
- srxa-5 (G_PROTEIN_RECEP_F1_2 domain-containing protein): WBPaper00035424
- rig-1 (neuRonal IGCAM): partial
- dbl-1 (Protein dbl-1): partial, WBPaper00003401; WBPaper00003454
- kin-36 (Protein kinase domain-containing protein): WBPaper00062670
- F27D4.6 (C2H2-type domain-containing protein): partial, WBPaper00029055
- gcn-1 (TOG domain-containing protein): WBPaper00045601
- exc-7 (RRM domain-containing protein): WBPaper00058767 | enriched, WBPaper00061340
- gcc-1 (GRIP domain-containing protein): WBPaper00006525; WBPaper00030963
- nlp-3 (Neuropeptide-Like Protein): WBPaper00003915
- R11H6.5 (DZF domain-containing protein): partial, WBPaper00044287
- srsx-38 (G-protein coupled receptors family 1 profile domain-containing protein): uncertain, WBPaper00053510
- nlp-8 (SFDRMGGTEFGLM): WBPaper00003915; WBPaper00004975
- nhr-208 (Nuclear Hormone Receptor family): WBPaper00036257
- eya-1 (Protein phosphatase eya-1): WBPaper00062670 | enriched, WBPaper00061340
- vav-1 (Protein vav;Protein vav-1): WBPaper00026850
- rig-3 (Neuronal immunoglobulin domain-containing protein rig-3): partial, WBPaper00062670
- K11H12.7 (Protein sleepless): WBPaper00036040
- cdc-25.4 (M-phase inducer phosphatase): WBPaper00050301
- gei-8 (Nuclear receptor corepressor 1): WBPaper00042128
- ztf-2 (Zinc finger protein ztf-2): WBPaper00027683
- unc-64 (Syntaxin-1A homolog): WBPaper00003101
- hex-1 (Beta-hexosaminidase A): WBPaper00030867
- cey-3 (CSD domain-containing protein): uncertain, WBPaper00029055
- ins-1 (Insulin-like peptide INSL5): WBPaper00004623; WBPaper00042184
- unc-73 (CRAL-TRIO domain-containing protein;DH domain-containing protein;Rho guanine nucleotide exchange factor 26;Triple functional domain protein): WBPaper00003027
- nhr-239 (Nuclear receptor domain-containing protein): enriched, WBPaper00061340 | partial, WBPaper00041200
- ccr-4 (poly(A)-specific ribonuclease): uncertain, WBPaper00027076
- cca-1 (Voltage-dependent T-type calcium channel subunit alpha): WBPaper00025210
- rsp-1 (putative splicing factor, arginine/serine-rich 1): WBPaper00001821
- tbx-2 (T-box protein 2): WBPaper00027631; WBPaper00028546
- mir-34 (ncRNA): WBPaper00053778
- jamp-1 (JNK1/MAPK8-associated membrane protein homolog): partial, WBPaper00044287
- nhr-207 (Nuclear receptor): WBPaper00036257
- mthf-1 (putative methylenetetrahydrofolate reductase (NADPH)): WBPaper00006525; WBPaper00054627
- F18H3.1 (SPRY domain-containing protein 7): partial, WBPaper00044287
- slo-1 (BK channel;Calcium-activated potassium channel slo-1): partial, WBPaper00027364
- ccdc-149 (Coiled-coil domain-containing protein 149): WBPaper00025141
- C10C6.7 (uncharacterized protein): partial, WBPaper00049336
- shl-1 (BTB domain-containing protein): WBPaper00028359
- lat-1 (Latrophilin-like protein 1): enriched, WBPaper00061340 | partial, WBPaper00024348
- akt-1 (Serine/threonine-protein kinase akt-1): WBPaper00003173
- aakg-5 (CBS domain-containing protein): WBPaper00044832
- pkc-2 (Protein kinase C;Protein kinase C-like 2): WBPaper00002733
- bro-1 (Core-binding factor subunit beta homolog bro-1): partial, WBPaper00031094
- nhr-71 (Nuclear hormone receptor family member nhr-71): partial, WBPaper00029055
- dyn-1 (Dynamin): WBPaper00003275; WBPaper00045350
- snf-5 (Sodium-dependent transporter snf-5): partial, WBPaper00042235
- aptf-1 (Transcription factor aptf-1): partial, WBPaper00029055
- sacm-1L (Phosphatidylinositol-3-phosphatase SAC1): WBPaper00044381
- sra-10 (Serpentine receptor class alpha-10): WBPaper00006525 | partial, WBPaper00002314
- rig-6 (Contactin rig-6): partial, WBPaper00062670
- cysl-1 (Cysteine synthase 1): partial, WBPaper00040881
- ife-4 (Eukaryotic translation initiation factor 4E-4): WBPaper00024654
- flp-13 (SPSAVPLIRF-amide): WBPaper00045817
- golg-2 (Golgin subfamily A conserved domain-containing protein): WBPaper00044287
- fkh-10 (Fork-head domain-containing protein): partial, WBPaper00005730
- nmgp-1 (Neuronal Membrane GlycoProtein): WBPaper00062210
- srh-127 (Serpentine Receptor, class H): partial, WBPaper00053510
- abcf-3 (ABC transporter domain-containing protein): WBPaper00045601
- inx-9 (Innexin): partial, WBPaper00045691

Genes expressed here: WBPaper00006525 (49):
aat-1 abt-4 akir-1 anat-1 bltp-2 cdc-25.2 ceh-28 ceh-74 clh-6 clp-1 dog-1 fath-1 fbxa-57 frl-1 glb-18 hnd-1 ipla-1 istr-1 klp-20 let-754 mai-2 mask-1 mcm-2 mfsd-6 mig-10
mksr-1 nonu-1 nte-1 oct-1 pamn-1 ppk-1 pptr-2 R11.3 ral-1 rund-1 sams-5 siah-1 slc-17.3 snx-1 spg-20 srab-14 srab-4 stn-1 T28D6.4 tent-5 unc-122 unc-44 wht-2 Y73F8A.5

Genes expressed here: WBPaper00029055 (6):
- dct-13 (C3H1-type domain-containing protein)
- ets-5 (ETS domain-containing protein;ETS domain-containing transcription factor ets-5)
- hrpc-1 (RRM domain-containing protein)
- rpa-2 (Replication protein A C-terminal domain-containing protein)
- slc-46A (Solute carrier family 46 member 3)
- T27A8.2 (Fork-head domain-containing protein)

Genes expressed here: WBPaper00042184 (12):
ins-10, ins-11, ins-15, ins-17, ins-18, ins-26, ins-28, ins-36, ins-4, ins-5, ins-7, ins-8

Genes expressed here: enriched, WBPaper00061340 (293):
adah-1 air-1 asp-4 atz-1 B0285.3 bam-2 bath-10 bath-38 bmk-1 brd-1 bub-1 C03B1.10 C03C10.2 C04A2.15 C05A9.2 C05B5.4 C05D10.4 C05G5.5 C06B8.7 C08F1.10 C08F1.6 C13F10.6 C14B1.2 C14B9.2 C17G10.3
C24H12.1 C30A5.4 C30G12.1 C32B5.18 C35E7.5 C40A11.2 C40A11.4 C40A11.6 C45B11.6 C46C11.4 C47D12.4 C48D1.1 C50B8.4 C50F4.6 cav-1 cdc-14 cdh-3 cdk-1 cdl-1 ced-11 ced-3 ced-4 ced-9 ceh-19 ceh-2
ceh-27 ceh-45 ceh-53 ceh-60 ces-1 cest-17 chd-3 cir-1 citk-1 clec-187 clec-266 col-99 cpn-1 cpsf-2 ctf-18 ctf-8 cutl-28 cya-1 cyb-1 cye-1 cyk-1 cyk-4 D1022.4 del-8 div-1
dnj-27 dnsn-1 duxl-1 EEED8.2 efl-3 egg-3 egl-18 egl-44 egl-46 elo-6 enpl-1 ergi-1 erh-2 eyg-1 F01F1.15 F08D12.3 F14B4.1 F15A4.2 F17A9.4 F19C6.4 F21D9.1 F26E4.7 F26F2.8 F26F4.8 F28B4.4
F40G9.15 F40G9.5 F40G9.6 F44E2.4 F48E3.6 F49E11.2 F53B3.3 F53H1.4 F54D5.5 F55D12.5 F56C9.8 F57B1.6 fbxb-35 fbxb-41 fbxb-45 fbxb-66 fbxb-7 fbxb-70 fbxb-78 fbxb-88 fbxc-25 fbxc-34 fbxc-51 flcn-1 fnci-1
frm-2 gadr-3 gipc-2 glit-1 gpx-3 grl-11 H03E18.2 H12D21.6 ham-1 hcp-4 hcp-6 hda-2 hex-2 hil-2 hil-3 hil-7 his-24 his-32 hlh-14 hlh-16 hlh-2 hmg-1.1 hmg-1.2 hrpa-1 hsp-3
hsr-9 hst-2 htz-1 hum-1 ify-1 igcm-3 igcm-4 ina-1 inx-2 irld-17 K01C8.2 K02E10.6 K10D6.4 K11G12.6 kbp-2 klp-19 knl-2 kola-3 kpc-1 lag-1 lam-3 let-504 let-522 lgc-27 lim-7
lin-36 lon-2 M03B6.4 M04F3.5 mes-4 met-1 mis-12 mix-1 mnk-1 mnm-2 mob-3 mpst-3 myrf-2 nac-2 ncam-1 ncl-1 nep-16 ngn-1 nhr-136 npr-25 nssp-22 nssp-40 ntl-2.2 nuc-1 pax-1
pdi-6 pen-2 pes-4 pha-2 plk-1 polk-1 pqn-59 pqn-73 pros-1 ptrg-1 pup-2 pygo-1 R04A9.7 R09E10.5 rabr-1 rsa-2 rsf-1 sas-5 sde-2 sgo-1 shc-2 skr-19 skr-20 skr-21 spd-5
spdl-1 srh-125 sto-1 sup-26 swsn-4 swsn-7 sys-1 T02E9.5 T04D1.2 T05H10.4 T05H4.11 T12G3.4 T14G8.3 T16A1.10 T20G5.8 T25B2.1 T25E4.2 T26C12.3 T27F7.12 T28B8.1 T28C6.10 T28D9.1 tab-1 tag-342 tbx-7
teg-4 tmc-1 tmed-13 top-2 tsp-13 tsp-16 ttr-54 twk-43 ubc-17 ugt-57 unc-86 W01C8.5 W03G11.4 W04A8.3 W05B2.2 W10D9.1 wapl-1 wrm-1 Y11D7A.3 Y17G9B.11 Y17G9B.2 Y37E11AL.3 Y45G5AM.7 Y46G5A.7 Y46G5A.8
Y47G6A.31 Y4C6B.1 Y51H7C.10 Y51H7C.15 Y66D12A.24 Y69A2AR.28 Y71F9AL.7 Y73B6BL.270 Y75B8A.18 Y94H6A.3 zeel-1 zen-4 ZK1010.8 ZK512.1 ZK643.2 ZK836.3 ZK899.2 ztf-11

Genes expressed here: partial, WBPaper00004975 (6):
nlp-10 nlp-18 nlp-19 nlp-20 nlp-21 nlp-24

Structure: pharyngeal neuron
neuron of the pharyngeal nervous system.
Identifier: WBbt:0005439
Parent terms: is a neuron; is a pharyngeal cell; part of pharyngeal nervous system
Child terms with annotated genes: MC neuron (552); MI neuron (320); NSM (2179); pharyngeal interneuron (2122); pharyngeal motor neuron (1015)
